protein-DNA complex
Pseudomonas aeruginosa PAO1, Gene Ontology annotations

A macromolecular complex containing both protein and DNA molecules.

Identifier: GO:0032993
Synonyms: DNA-protein complex
Parent terms: is a protein-containing complex
Child terms with annotated genes: replisome (9); primosome complex (7); IHF-DNA complex (2); HU-DNA complex (3)
Aspect: cellular component
Evidence codes: EXP inferred from experiment; IBA biological aspect of ancestor; IDA direct assay; IEA electronic annotation; IEP expression pattern; IMP mutant phenotype; IPI physical interaction

Genes annotated directly (39):
- oxyR (transcriptional regulator): part of, IPI with RefSeq:NC_008463.1 PMID:19933365; IBA
- mexT (transcriptional regulator MexT): part of, IMP PMID:19846594; IMP PMID:20727012; IBA
- vfr (cAMP-regulatory protein): part of, IMP PMID:12218009; IPI with RefSeq:NC_002516.2 PMID:12218009; IPI with RefSeq:NC_002516.2 PMID:17159200; IPI with RefSeq:NC_002516.2 PMID:18227247; 4 more
- pvdS (extracytoplasmic-function sigma-70 factor): part of, IMP PMID:11222621
- algR (alginate biosynthesis regulatory protein AlgR): part of, IMP PMID:17766417; IPI with RefSeq:NC_002516.2 PMID:18178737; IPI with RefSeq:NC_002516.2 PMID:1900366; IPI with RefSeq:NC_002516.2 PMID:1907266; 1 more
- PA4878 (transcriptional regulator): part of, IMP PMID:24612375
- nfxB (transcriptional regulator NfxB): part of, IPI with RefSeq:NC_002516.2 PMID:7592337
- qscR (quorum-sensing control repressor): part of, IMP PMID:16159785; IMP PMID:16390453; IPI with RefSeq:NC_002516.2 PMID:16390453
- narL (transcriptional regulator NarL): part of, IMP PMID:18832311
- fur (ferric uptake regulation protein): part of, IPI with RefSeq:NC_002516.2 PMID:10658665; IEP PMID:21546589; IPI with RefSeq:NC_002516.2 PMID:8633080; IPI with RefSeq:NC_002516.2 PMID:9045799
- mvaT (transcriptional regulator MvaT): part of, IPI with RefSeq:NC_002516.2 PMID:15528665
- PA0942 (transcriptional regulator): part of, IPI with RefSeq:NC_002516.2 PMID:19717597
- ptxR (HTH-type transcriptional regulator PtxR): part of, IPI with RefSeq:NC_002516.2 PMID:22844393
- rsaL (regulatory protein RsaL): part of, IPI with RefSeq:NC_002516.2 PMID:16385073; IMP PMID:17172347; IPI with RefSeq:NC_002516.2 PMID:18045385
- cbrB (two-component response regulator CbrB): part of, IMP PMID:21478360; IBA
- trpI (HTH-type transcriptional regulator TrpI): part of, IPI with RefSeq:NC_002516.2 PMID:2107533
- rpoN (RNA polymerase factor sigma-54): part of, IMP PMID:20869215; IBA; IEA
- amrZ (alginate and motility regulator Z): part of, IPI with RefSeq:NC_002516.2 PMID:15968052; EXP PMID:22511872; IDA PMID:22511872; IMP PMID:22511872
- dnr (transcriptional regulator Dnr): part of, IMP PMID:19477902
- mexR (multidrug resistance operon repressor MexR): part of, IPI with RefSeq:NC_002516.2 PMID:11208776
- desT (transcriptional regulator): part of, IPI with RefSeq:NC_002516.2 PMID:17877713
- himA (integration host factor subunit alpha): part of, IMP PMID:8051019; IPI with RefSeq:NC_002516.2 PMID:8051019; IEA
- fleQ (transcriptional regulator FleQ): part of, IMP PMID:12218010; IPI with RefSeq:NC_002516.2 PMID:12218010; IMP PMID:22581773; IPI with RefSeq:NC_002516.2 PMID:22581773; 1 more
- exsA (exoenzyme S transcriptional regulator ExsA): part of, IPI with RefSeq:NC_002516.2 PMID:18373522; IMP PMID:19376850; IMP PMID:22408165
- vqsM (HTH-type transcriptional regulator VqsM): part of, IMP PMID:25034696; IPI with RefSeq:NC_002516.2 PMID:25034696
- cifR (CifR protein): part of, IMP PMID:22843844
- pchR (transcriptional regulator PchR): part of, IMP PMID:16194235
- ptxS (transcriptional regulator PtxS): part of, IPI with RefSeq:NC_002516.2 PMID:10438759; IMP PMID:10894751; IPI with RefSeq:NC_002516.2 PMID:10894751; IPI with RefSeq:NC_002516.2 PMID:22844393; 1 more
- lasR (transcriptional regulator LasR): part of, IMP PMID:11544214; IPI with RefSeq:NC_002516.2 PMID:15505212; IMP PMID:16735731; IMP PMID:17449616; 3 more
- PA2020 (transcriptional regulator): part of, IMP PMID:19589837
- PA3678 (transcriptional regulator): part of, IPI with RefSeq:NC_002516.2 PMID:15855505
- PA4769 (transcriptional regulator): part of, IMP PMID:22408166
- gbdR (protein GbdR): part of, IMP PMID:19103776
- algU (RNA polymerase sigma factor AlgU): part of, IMP PMID:14645293
- argR (transcriptional regulator ArgR): part of, IMP PMID:10198009; IPI with RefSeq:NC_002516.2 PMID:10198009; IPI with RefSeq:NC_002516.2 PMID:10464217; IPI with RefSeq:NC_002516.2 PMID:15175298; 2 more
- rhlR (transcriptional regulator RhlR): part of, IMP PMID:16735731; IMP PMID:22262098; IMP PMID:24935161
- ohrR (transcriptional regulator): part of, IMP PMID:20139188; IPI with RefSeq:NC_002516.2 PMID:20139188
- PA2591 (transcriptional regulator): part of, IMP PMID:22505688; IPI with RefSeq:NC_002516.2 PMID:22505688
- PA2780 (hypothetical protein): part of, IPI with RefSeq:NC_002516.2 PMID:24497189

Genes annotated directly: part of, IBA (80):
PA2798, PA2449, PA2354, fleR, PA2479, PA1298, phhR, PA3184, pilR, PA4021, PA1374, mifR, pfeR, creB, PA0477, bfmR, PA5189, copR, PA3321, PA0116, PA0218, PA5218, PA3932, ntrC, kdpE,
PA1607, cynR, PA2657, PA2665, PA5438, rtcR, PA4032, PA0267, acoR, PA1437, PA0491, PA1157, PA2121, PA0528, algB, lexA, PA1826, PA3594, pcaQ, phoB, PA4983, PA2359, PA5029, PA2005, PA1399,
PA5506, pmrA, phoP, PA0217, PA2551, PA2713, PA0701, gltR, PA4381, parR, PA3077, PA0929, PA1663, PA3776, PA4902, PA2523, PA2469, PA1196, PA3204, PA1945, PA0756, PA2076, irlR, amgR, PA5166,
PA2834, PA0272, catR, PA1335, PA1223

Further genes annotated to more specific terms (10):
dnaB, dnaG, himD, hupB, PA0962, PA3940, PA4425, PA5348, priA, recQ
